Gene set: HP_REDUCED_CONSCIOUSNESS
Species: Homo sapiens
Database: MSigDB 2026.2.Hs, Human Phenotype Ontology
Description: Reduced consciousness. Abnormally diminished level of attention, responsiveness, or wakefulness. []
Exact source: HP:0004372

Members (370):
AARS1, ABAT, ABCB1, ABCC8, ABCC9, ABCD1, ACADM, ACAT1, ACTC1, ADORA2A, AIP, AKAP9, AKT1, AKT2, ALAD, ALDOB, ALG10B, ANK2, APP, ARHGEF15, ARSA, ASH1L, ASL, ASS1, ASXL1,
ATP1A2, ATP1A3, ATP7B, AUH, BAP1, BCKDHA, BRAF, CACNA1A, CACNA1C, CACNA1D, CACNA2D1, CACNB2, CALM1, CALM2, CASQ2, CASR, CAV3, CDKN1B, CDKN2B, CFH, CFHR1, CFHR3, CITED2, CLCNKB, CNBP,
COA8, COQ2, CPS1, CPT1A, CPT2, CST3, CTNNB1, CTSA, CTSH, CYC1, DBH, DHCR7, DLST, DMPK, DNM1L, DNMT1, DNMT3A, DOK7, DPYS, DSC2, DSP, DUOX2, EIF2B5, ELN, EPAS1,
EPM2A, ETFA, ETFB, ETFDH, FBP1, FDXR, FH, FKRP, FKTN, FLNC, FOXE1, GATA4, GATA5, GATA6, GBA1, GCDH, GCK, GCSH, GFAP, GJA5, GJB1, GK, GLDN, GLUD1, GLYCTK,
GNA11, GNB2, GPD1L, GPR101, GYS1, HADH, HADHA, HADHB, HCN4, HCRT, HERC2, HEXB, HIVEP2, HLA-B, HLA-DQB1, HLA-DRB1, HLCS, HMBS, HMGCL, HMGCS2, HNF1A, HNF4A, HTT, IFT56, IL12A,
IL12B, IL12RB1, IL18BP, INPP4A, INS, INSR, IRAK1, IRF5, ISCA2, IVD, JAK2, JUP, KCNA5, KCND3, KCNE1, KCNE2, KCNE3, KCNE5, KCNH2, KCNJ11, KCNJ2, KCNJ3, KCNJ5, KCNJ8, KCNQ1,
KIF1B, KIF20A, KIF21A, KIT, KYNU, LAMP2, LARGE1, LMNA, LNPK, LONP1, LYRM7, MAGEL2, MAN2B1, MAN2B2, MAX, MC2R, MCCC1, MCCC2, MDH2, MEN1, MGAT2, MKRN3, MLX, MMAA, MMAB,
MMADHC, MMEL1, MMUT, MOG, MPL, MRAP, MT-CO1, MT-CO2, MT-CO3, MT-CYB, MT-ND1, MT-ND4, MT-ND5, MT-ND6, MT-TF, MT-TH, MT-TL1, MT-TQ, MT-TS1, MT-TS2, MT-TW, MTRR, MUSK, MYBPC3, MYD88,
MYH6, MYL4, MYOD1, MYOZ2, MYPN, NAA10, NAB2, NAGS, NAXE, NDUFA2, NDUFS4, NDUFS8, NF1, NF2, NFKB2, NHLRC1, NIT1, NKX2-1, NKX2-5, NKX2-6, NNT, NOTCH2NLC, NOTCH3, NPAP1, NPPA,
NTRK1, NUP155, NUP88, OPLAH, OTC, OXCT1, P2RY11, PAX8, PCCA, PCCB, PCK1, PCK2, PDGFB, PDHA1, PDX1, PEX2, PIGG, PIK3CA, PITX2, PKP2, PLA2G6, PLP1, POLG, POLR3K, POMT1,
POMT2, POPDC1, POU2AF1, PPOX, PPP2R5C, PRF1, PRKAG2, PRNP, PRPS1, PRR12, PRRT2, PSAP, PSEN1, PSEN2, PTRHD1, PTS, PWAR1, PWRN1, RANBP2, RANGRF, RAPSN, RET, RNF125, RNU2-2, RNU4ATAC,
RYR2, SAT1, SCN10A, SCN1A, SCN1B, SCN2B, SCN3B, SCN4B, SCN5A, SCNN1A, SDHA, SDHAF2, SDHB, SDHC, SDHD, SEMA3A, SGSM3, SHQ1, SLC12A3, SLC13A3, SLC18A3, SLC19A3, SLC22A5, SLC25A11, SLC25A13,
SLC25A15, SLC25A20, SLC26A4, SLC2A3, SLC4A3, SLC6A5, SLC7A7, SLMAP, SMARCB1, SMARCE1, SMO, SNCA, SNCB, SNORD115-1, SNORD116-1, SNTA1, SOX10, SPIB, SPP1, SPR, SQOR, SRSF2, STAR, STAT3, STAT4,
STAT6, STX11, STXBP2, SUFU, TANGO2, TBC1D24, TBK1, TBX20, TDP2, TECRL, TERT, TET2, THPO, THRA, TICAM1, TLL1, TLR3, TMEM127, TNFSF15, TNFSF4, TNNC1, TNNI3, TNNT2, TNPO3, TRAF3,
TRAF7, TRANK1, TRDN, TRIM63, TRPM4, TSHR, TTC19, TTN, TUBA1A, TWNK, TXNRD2, UBAP2L, UCP2, UNC13D, UNC93B1, UPB1, VHL, YY1, ZNF365, ZNHIT3
